Organism: Mus musculus
Source: Alliance of Genome Resources disease annotations
Evidence codes: IEA electronic annotation

Associated genes (1):
- Cct5 (chaperonin containing TCP1 subunit 5): implicated via orthology, IEA based on CCT5 (Hsa)

Disease: autosomal recessive sensory neuropathy with spastic paraplegia
A hereditary sensory and autonomic neuropathy that has material basis in homozygous mutation in the CCT5 gene on chromosome 5p15.2.
Identifier: DOID:0061188
Synonyms: CCT5-RELATED DISORDER; HEREDITARY SENSORY AND AUTONOMIC NEUROPATHY WITH SPASTIC PARAPLEGIA
Parent terms: is a hereditary sensory and autonomic neuropathy; is a autosomal recessive disease; is a motor peripheral neuropathy
